# AMOA

Organism: Homo sapiens
Source: Probes & Drugs

Targets (4):
- GRIA1 (glutamate ionotropic receptor AMPA type subunit 1): biochemical pActivity 4.04
- GRIA2 (glutamate ionotropic receptor AMPA type subunit 2): biochemical pActivity 4.04
- GRIA3 (glutamate ionotropic receptor AMPA type subunit 3): biochemical pActivity 4.04
- GRIA4 (glutamate ionotropic receptor AMPA type subunit 4): biochemical pActivity 4.04
